Organism: Saccharomyces cerevisiae
Source: YeastEnrichr library PPI Hubs BioGRID 2018
Set type: interaction partners of the named gene

Genes (107):
RPS3, RPS0B, ECM29, SIR4, ADH1, YRA1, ADE1, COQ9, ACT1, RPL14B, NUP192, SHM2, RPL5, YPR137C-B, RPN6, TAF2, MIS1, DED1, UBX2, RPP0, RPN9, SMT3, DHH1, RPS17B, TAO3,
SIR3, ROM1, RPT5, ISW1, GIS1, BUD27, NFI1, RPL27B, RPS24A, MLP1, RPN7, RPS20, RPL20B, TEF2, RPL6A, RPN12, NSP1, RPT6, RPN1, FBA1, RPS18A, RPS7A, MET6, RPT4, RPT1,
CDC19, NUP170, EDC1, PET9, RPS4B, RPS13, AMD1, SSA2, CCR4, MLP2, RPN8, MIR1, PUF3, IDP1, BFR1, RAD53, IRR1, RPS1B, PSE1, SSB1, UGP1, RPN10, LAT1, HSC82, ENO2,
SRS2, PDB1, CPA1, AHP1, RPL4A, NUP60, PKC1, RPS0A, RPN11, RPT3, SMY1, ASC1, EST1, RPN5, MMS22, RPN2, PMA1, NUP53, PDA1, SSA1, RPN3, GPM2, TDH3, SBP1, NAB2,
PDC1, SIS1, YEF3, TSA1, HSP82, RPS14A, SEN1

Gene set: ESC1
